Compound: Tensirolimus
Species: Homo sapiens
Database: DGIdb

Targets (4):
- NF2 (NF2, moesin-ezrin-radixin like (MERLIN) tumor suppressor): CGI
- TSC2 (TSC complex subunit 2): CGI
- ERBB2 (erb-b2 receptor tyrosine kinase 2): CGI
- AKT1 (AKT serine/threonine kinase 1): CGI
